Organism: Homo sapiens
Source: MSigDB 2026.2.Hs, GO biological process

Members (13):
PDZD7, PTPRQ, HPN, ADGRV1, TMC1, MKKS, COL11A1, KCNQ1, TMC2, WHRN, REST, CHRNA10, KIT

Set: GOBP_DETECTION_OF_MECHANICAL_STIMULUS_INVOLVED_IN_SENSORY_PERCEPTION_OF_SOUND
detection of mechanical stimulus involved in sensory perception of sound
Exact source: GO:0050910
